# Endoderm progenitor cell, Adipose tissue

Organism: Homo sapiens
Source: CellMarker 2.0
Tissue: Adipose tissue
Condition: normal

Marker genes (3):
- PECAM1 (platelet and endothelial cell adhesion molecule 1): reported as CD31; experiment (PMID 24094492)
- PROM1 (prominin 1): reported as CD133; experiment (PMID 24094492)
- CD34 (CD34 molecule): experiment (PMID 24094492)

Papers: Three specific antigens to isolate endothelial progenitor cells from human liposuction material. Cytotherapy 2013 (PMID 24094492)
